CRTC1 (Homo sapiens): relations recorded in MSigDB transcription factor motif sets

CRTC1 has its expression controlled by MAZ; NRF1; TCF3; ZEB1.